# ZNF830 (zinc finger protein 830)

Organism: Homo sapiens
Source: ChEA3 tissue library, fibroblast
Content: genes co-expressed with the factor in samples of this tissue

Co-expressed genes (300):
DASS-23B5.1, AC002310.10, ATP5F1AP7, XPO6P1, ELOBP1, IMPDH1P4, RP1-37N7.5, RP11-498M14.1, MTCO1P35, RP11-1H8.6, RP4-560B9.5, OR52E1, OR2L6P, IGKV1D-43, IGLV4-69, ARL2BPP3, INS, OR11H6, OR2A4, GCG, GKN2, RP11-632C17__A.1, AC009263.2, RPS10P3, ACTG1P19,
CTLA4, CROCC2, RP5-837J1.1, EEF1B2P6, AC115617.2, CAPN8, RPL7P17, RP11-120J4.1, CH17-39B16.5, MTRNR2L5, FOLH1B, NCOR1P1, REXO1L6P, SLC34A3, AC090804.1, FOXB2, ADAM5, RP11-298C3.2, AL021546.6, AC010677.5, MUC15, NSFP1, IGLC1, SERTM1, RPL23AP46,
RP11-113A11.1, ACTBP9, ADAMTS20, FOLH1, AC005251.3, TIMCCP1, IGHV3-33, MUC5AC, SCO2, RPL5P9, RPL29P11, AC108039.1, RPL34P27, AC127070.1, CTD-2651B20.4, RP4-791C19.1, AC129492.1, RPSAP46, RPL7P32, LRRC77P, SIAH1, RPL4P5, DEF6, NBPF20, RP11-17M15.2,
TRIM6, CCDC12, DCX, TMEM186, RPSAP12, CD300E, EFCAB3, POLG2, AC010525.5, CTD-3138B18.4, CHRAC1, RP5-1053E7.2, RP1-261D10.1, RP11-12M9.4, MZT1P1, CTD-2282P23.1, RP13-539F13.2, RP1-85D24.3, C10orf53, LRRC63, FTH1P16, CWC15, CHRNA7, SCN4A, SKOR2,
RP11-651P23.4, AC144568.4, XYLB, IGHM, SYNJ2BP-COX16, SLITRK3, SCAND3P1, RAD18, RP11-51F16.8, RPS7P3, SUMO2P18, RSBN1L, CEP70, RP11-529H20.3, EEF1A1P33, AK9, KNOP1P4, TNFRSF9, CRCP, MC2R, TIMMDC1, POP4, RP11-74C1.2, TADA2A, ZDHHC8BP,
MRPL50, SMG1P4, HSD17B1, RNY4P13, PTMAP8, BUD13, XXBAC-BPG111L9.8, RRP8, BLVRB, BCL7A, RP1-130L23.1, TMBIM4, NBDY, CCDC169, CTD-2206N4.4, EEF1B2P2, VPS26BP1, DNAH10OS, GALM, PHACTR4, RPF2, NDUFA9, FAM178B, DDX27, RRP15,
TAC4, H3-3B, PGAP4, RP11-345J4.3, IAH1, LINC03042, BCAT2, CEP104, RPS19, RP11-618P17.4, CMC2, TRUB2, ASB9, DNTTIP2, OSBPL9, VAPA, CYP11A1, TMEM78, ARHGEF38, ONECUT2, ALKBH2, AC063976.7, SCLT1, LRRC37A4P, EIF4BP9,
RP11-777B9.5, PYGM, TRAPPC2B, HNRNPA1P29, MNAT1, PBDC1, TMEM14A, SERTAD1, PRR19, CDK11A, MTMR2, POLR1C, RP11-449H3.3, ABT1, ATG5, MGAT4A, PIGBOS1, RP11-1109M24.14, SMIM26, MRPL13, NDUFAF2, ONECUT3, SKP1, KLC3, THOC1,
TRAPPC4, RPS27L, RPP25L, CDRT4, TRIM13, EEF1E1, MED8, ZNF445, RPP38, TM2D3, RPL21P120, LDB3, RP11-438J1.1, TEX35, FRG1, RP3-468K18.5, NDUFA6, CTAGE7P, TRPT1, LSM8, GABRB2, PSMG4, THEMIS, SDHB, MAGIX,
DNAJA2, ANKRD37, ERVK3-1, NDUFA5, POLR2F, ZYG11A, MIEN1, LA16C-3G11.7, RP11-611O2.3, DDX10, IKZF5, LONRF2, SUMO1, MRPL50P4, GLTP, COX6C, DHRSX, ANKLE1, CFAP97D1, RPP30, SSBP1, TMA16, NFKBID, CCDC89, TMEM242,
ACP3, ZNF969P, PPIG, CISD1, EAPP, FAM162A, LSM6, METTL2A, CHCHD1, SRSF3, RARS2, IFT54, MRPL22, CD40LG, DRG1, TNRC6B, MAT2B, MOCS3, UQCC2, IGLC3, GFI1B, CSTF2T, AC005086.3, RP11-710M11.1, LYRM1,
CFAP107, NUDT5, MRPS22, ZNF195, CRPPA, FAM204A, RPL36AL, ACTG1P9, SS18L2, ISG20L2, MYADML, C15orf61, PARK7, SYN3, DEDD, RBIS, PDZD11, PRXL2C, NDUFA2, SLIRP, COX16, ESF1, COX7A2L, NDUFB4, FCGBP
